# mitochondrial complex IV deficiency nuclear type 20

Organism: Saccharomyces cerevisiae S288C
Source: Alliance of Genome Resources disease annotations
Evidence codes: IEA electronic annotation

A COX deficiency, benign infantile mitochondrial myopathy that has material basis in homozygous mutation in the COX5A gene on chromosome 15q24.2.

Associated genes (1):
- COX6 (cytochrome c oxidase subunit VI): implicated via orthology, IEA based on COX5A (Hsa)

Identifier: DOID:0070505
Synonyms: COX5A-RELATED CONDITION; MC4DN20
Parent terms: is a autosomal recessive disease; is a COX deficiency, benign infantile mitochondrial myopathy
